# Carey-Fineman-Ziter syndrome 1

Organism: Xenopus tropicalis
Source: Alliance of Genome Resources disease annotations
Evidence codes: IEA electronic annotation

A Carey-Fineman-Ziter syndrome characterized by hypotonia, Moebius sequence (bilateral congenital facial palsy with impairment of ocular abduction), Pierre Robin complex (micrognathia, glossoptosis, and high-arched or cleft palate), delayed motor milestones, and failure to thrive that has material basis in homozygous or compound heterozygous mutation in the MYMK gene on chromosome 9q34.

Associated genes (1):
- mymk (myomaker, myoblast fusion factor): implicated via orthology, IEA based on MYMK (Hsa)

Identifier: DOID:0061115
Synonyms: CFZS1
Parent terms: is a autosomal recessive disease; is a Carey-Fineman-Ziter syndrome
